# non-canonical inflammasome complex

Organism: Macaca mulatta
Source: Gene Ontology annotations
Aspect: cellular component
Evidence codes: IEA electronic annotation

An inflammasome complex containing CASP4, known as caspase-11 (Casp11) in mouse, which assembles upon cytosolic lipopolysaccharide-binding and directly activates Gasdermin-D (GSDMD).

Genes annotated directly (1):
- CASP4 (caspase 4): part of, IEA

Identifier: GO:0160074
Parent terms: is a protein-containing complex; part of cytosol
